developmental and epileptic encephalopathy 1
Homo sapiens, Alliance of Genome Resources disease annotations

A developmental and epileptic encephalopathy characterized by X-linked recessive inheritance of frequent tonic seizures or spasms beginning in infancy that has material basis in mutation in the ARX gene on chromosome Xp21.

Identifier: DOID:0080468
Synonyms: DEE1; early infantile epileptic encephalopathy 1; EIEE1; infantile epileptic-dyskinetic encephalopathy; ISSX1; X-linked infantile spasms
Parent terms: is a early infantile epileptic encephalopathy; is a X-linked recessive disease; is a developmental and epileptic encephalopathy
Evidence codes: IAGP association of genotype and phenotype; IEA electronic annotation

Associated genes (1):
- ARX (aristaless related homeobox): implicated, IAGP PMID:17664401; IAGP | implicated via orthology, IEA based on arxa (Dre)
